Organism: Sus scrofa
Source: Gene Ontology annotations
Aspect: biological process
Evidence codes: IEA electronic annotation

Genes annotated directly (2):
- PRICKLE1 (prickle planar cell polarity protein 1): involved in, IEA
- FGF10 (fibroblast growth factor 10): involved in, IEA

GO term: tear secretion
The regulated release of the aqueous layer of the tear film from the lacrimal glands. Tears are the liquid product of a process of lacrimation to clean and lubricate the eyes. Tear fluid contains water, mucin, lipids, lysozyme, lactoferrin, lipocalin, lacritin, immunoglobulins, glucose, urea, sodium, and potassium.
Identifier: GO:0070075
Parent terms: is a body fluid secretion; is a secretion by tissue
